acetylpyruvate hydrolase activity
Bos taurus, Gene Ontology annotations

Catalysis of the reaction: acetylpyruvate + H2O = acetate + H+ + pyruvate.

Identifier: GO:0018773
Parent terms: is a hydrolase activity, acting on carbon-carbon bonds, in ketonic substances
Aspect: molecular function
Evidence codes: IBA biological aspect of ancestor; IEA electronic annotation; ISS sequence or structural similarity

Genes annotated directly (1):
- FAHD1 (fumarylacetoacetate hydrolase domain containing 1): enables, ISS; IBA; IEA
